GO term: positive regulation of blood pressure
Species: Sus scrofa
Database: Gene Ontology annotations
Description: Any process in which the force of blood traveling through the circulatory system is increased.
Identifier: GO:0045777
Synonyms: up regulation of blood pressure; up-regulation of blood pressure; upregulation of blood pressure
Parent terms: is a regulation of blood pressure
Child terms with annotated genes: positive regulation of systemic arterial blood pressure (3); positive regulation of blood pressure by epinephrine-norepinephrine (1)
Aspect: biological process
Evidence codes: IBA biological aspect of ancestor; IDA direct assay; IEA electronic annotation; ISS sequence or structural similarity

Genes annotated directly (5):
- ID2 (inhibitor of DNA binding 2): involved in, ISS; IEA
- OR51E2: involved in, IEA
- QRFP (pyroglutamylated RFamide peptide): involved in, IEA
- NMU (neuromedin U): involved in, IDA PMID:3839674
- CARTPT (CART prepropeptide): involved in, IEA; ISS

Genes annotated directly: involved in, IBA (4):
NPFF, TAC3, GLP1R, TBXA2R

Further genes annotated to more specific terms (4):
- ACE (angiotensin I converting enzyme)
- ADRB1 (adrenoceptor beta 1)
- AVP (vasopressin)
- LOC100515049
